# Non-small cell lung cancer stage I

Organism: Homo sapiens
Source: Enrichr library DisGeNET
Set type: genes associated with a disease
Resource: https://www.disgenet.org

Genes (76):
- NEURL1 (neuralized E3 ubiquitin protein ligase 1)
- CEACAM7 (CEA cell adhesion molecule 7)
- MDM2 (MDM2 proto-oncogene)
- MIR221 (microRNA 221)
- CD44 (CD44 molecule (IN blood group))
- MMP2 (matrix metallopeptidase 2)
- ERCC1 (ERCC excision repair 1, endonuclease non-catalytic subunit)
- CXCL12 (C-X-C motif chemokine ligand 12)
- CDKN2A (cyclin dependent kinase inhibitor 2A)
- EZH2 (enhancer of zeste 2 polycomb repressive complex 2 subunit)
- RASSF1 (Ras association domain family member 1)
- CEACAM5 (CEA cell adhesion molecule 5)
- BRCA1 (BRCA1 DNA repair associated)
- PCDH10 (protocadherin 10)
- SFTPC (surfactant protein C)
- EIF5A (eukaryotic translation initiation factor 5A)
- DCLK1 (doublecortin like kinase 1)
- ROS1 (ROS proto-oncogene 1, receptor tyrosine kinase)
- NFE2L2 (NFE2 like bZIP transcription factor 2)
- MT1G (metallothionein 1G)
- NTSR1 (neurotensin receptor 1)
- SPP1 (secreted phosphoprotein 1)
- EGFR (epidermal growth factor receptor)
- PYCARD (PYD and CARD domain containing)
- TP53 (tumor protein p53)
- CDH13 (cadherin 13)
- HOXC9 (homeobox C9)
- EIF5A2 (eukaryotic translation initiation factor 5A2)
- IGFBP3 (insulin like growth factor binding protein 3)
- MTA1 (metastasis associated 1)
- RARB (retinoic acid receptor beta)
- TERT (telomerase reverse transcriptase)
- PRRX1 (paired related homeobox 1)
- GSTK1 (glutathione S-transferase kappa 1)
- MVD (mevalonate diphosphate decarboxylase)
- GAPDH (glyceraldehyde-3-phosphate dehydrogenase)
- FOXA2 (forkhead box A2)
- KCNJ3 (potassium inwardly rectifying channel subfamily J member 3)
- ACKR3 (atypical chemokine receptor 3)
- CEACAM3 (CEA cell adhesion molecule 3)
- FOXC2 (forkhead box C2)
- MIR429 (microRNA 429)
- DAP (death associated protein)
- PTEN (phosphatase and tensin homolog)
- S100A6 (S100 calcium binding protein A6)
- VEGFA (vascular endothelial growth factor A)
- MIR210 (microRNA 210)
- NEU1 (neuraminidase 1)
- MALAT1 (metastasis associated lung adenocarcinoma transcript 1)
- SLCO6A1 (solute carrier organic anion transporter family member 6A1)
- ERBB2 (erb-b2 receptor tyrosine kinase 2)
- H4C6 (H4 clustered histone 6)
- MIR29C (microRNA 29c)
- CASP3 (caspase 3)
- TGFA (transforming growth factor alpha)
- PTK2 (protein tyrosine kinase 2)
- SLC1A5 (solute carrier family 1 member 5)
- ESR1 (estrogen receptor 1)
- EPHA2 (EPH receptor A2)
- PRDX1 (peroxiredoxin 1)
- APC (APC regulator of Wnt signaling pathway)
- KDM5A (lysine demethylase 5A)
- PSG2 (pregnancy specific beta-1-glycoprotein 2)
- NTS (neurotensin)
- NME1 (NME/NM23 nucleoside diphosphate kinase 1)
- FHIT (fragile histidine triad diadenosine triphosphatase)
- ABCB1 (ATP binding cassette subfamily B member 1)
- HIF1A (hypoxia inducible factor 1 subunit alpha)
- DLX4 (distal-less homeobox 4)
- HOXA5 (homeobox A5)
- SNORA80E (small nucleolar RNA, H/ACA box 80E)
- BCL2 (BCL2 apoptosis regulator)
- MMP12 (matrix metallopeptidase 12)
- S100A2 (S100 calcium binding protein A2)
- EFNA1 (ephrin A1)
- HPGDS (hematopoietic prostaglandin D synthase)
